Organism: Homo sapiens
Source: HumanCyc, ConsensusPathDB

Genes (3):
- MAT1A (methionine adenosyltransferase 1A)
- MAT2A (methionine adenosyltransferase 2A)
- MAT2B (methionine adenosyltransferase 2 non-catalytic beta subunit)

Pathway: S-adenosyl-L-methionine biosynthesis
